microRNA set: NONHSAG045479
Species: Homo sapiens
Database: miEAA, NPInter mature

microRNAs (14):
hsa-miR-129-2-3p hsa-miR-129-5p hsa-miR-216a-3p hsa-miR-219a-5p hsa-miR-22-3p hsa-miR-3681-3p hsa-miR-370-3p hsa-miR-423-5p hsa-miR-4782-5p hsa-miR-488-3p hsa-miR-491-3p hsa-miR-493-5p hsa-miR-7-2-3p hsa-miR-760
